Organism: Homo sapiens
Source: DSigDB
Evidence: kinase inhibitor profiling, Roche panel

Targets (2):
- FLT3 (fms related receptor tyrosine kinase 3): Ki 10.0 nM
- AURKB (aurora kinase B): Ki 2.51189 nM

Compound: 693228-63-6
